# phosphatidylinositol transfer activity

Organism: Aspergillus nidulans FGSC A4
Source: Gene Ontology annotations
Aspect: molecular function
Evidence codes: IBA biological aspect of ancestor; IEA electronic annotation

Removes phosphatidylinositol from a membrane or a monolayer lipid particle, transports it through the aqueous phase while protected in a hydrophobic pocket, and brings it to an acceptor membrane or lipid particle.

Genes annotated directly (2):
- sfh5 (protein sfh5): enables, IBA; IEA
- ANIA_04997 (SEC14 family lipid-binding protein): enables, IBA; IEA

Genes annotated directly: enables, IBA (6):
ANIA_00243, ANIA_00485, ANIA_03709, ANIA_06785, ANIA_06809, ANIA_06853

Identifier: GO:0008526
Synonyms: phosphatidylinositol carrier activity
Parent terms: is a lipid transfer activity
